NCI-H69
Homo sapiens, Harmonizome dataset COSMIC Cell Line Gene CNV Profiles

Human Caucasian lung small cell carcinoma cell line. (BRENDA Tissue and Enzyme Source Ontology, BTO_0003022)

Set type: cell line
Association: gene-cell line associations by copy number variation of gene across cell lines
Measurement: copy number variation by microarray

High copy number (22):
- ASB3 (ankyrin repeat and SOCS box containing 3)
- MYCN (MYCN proto-oncogene, bHLH transcription factor)
- MYCNOS (MYCN opposite strand)
- FGD4 (FYVE, RhoGEF and PH domain containing 4)
- RESF1 (retroelement silencing factor 1)
- H3-5 (H3.5 histone)
- RNU6-78P (RNA, U6 small nuclear 78, pseudogene)
- ETFBKMT (electron transfer flavoprotein subunit beta lysine methyltransferase)
- AMN1 (antagonist of mitotic exit network 1 homolog)
- DENND5B-AS1 (DENND5B antisense RNA 1)
- DDX11 (DEAD/H-box helicase 11)
- BICD1 (BICD cargo adaptor 1)
- TSPAN11 (tetraspanin 11)
- DENND5B (DENN domain containing 5B)
- DDX11-AS1 (DDX11 antisense RNA 1)
- SINHCAF (SIN3-HDAC complex associated factor)
- LINC00941 (long independently transcribed non-coding RNA 941)
- OVOS2P (ovostatin 2, pseudogene)
- FLJ13224 (uncharacterized LOC79857)
- SNORA75 (small nucleolar RNA, H/ACA box 75)
- IPO8 (importin 8)
- CAPRIN2 (caprin family member 2)

Low copy number (15):
- ZNF503 (zinc finger protein 503)
- ZNF503-AS2 (ZNF503 antisense RNA 2)
- MIR4799 (microRNA 4799)
- SCN2A (sodium voltage-gated channel alpha subunit 2)
- SNORA70F (small nucleolar RNA, H/ACA box 70F)
- SCN3A (sodium voltage-gated channel alpha subunit 3)
- GRB14 (growth factor receptor bound protein 14)
- CSRNP3 (cysteine and serine rich nuclear protein 3)
- LOC100272216
- GTF2H2C (GTF2H2 family member C)
- GALNT3 (polypeptide N-acetylgalactosaminyltransferase 3)
- GUSBP3 (GUSB pseudogene 3)
- SLC38A11 (solute carrier family 38 member 11)
- COBLL1 (cordon-bleu WH2 repeat protein like 1)
- WWOX (WW domain containing oxidoreductase)
